GO term: regulation of phytol biosynthetic process
Species: Arabidopsis thaliana
Database: Gene Ontology annotations
Description: Any process that modulates the frequency, rate or extent of phytol biosynthetic process.
Identifier: GO:1904963
Synonyms: regulation of phytol anabolism; regulation of phytol biosynthesis; regulation of phytol formation; regulation of phytol synthesis
Parent terms: is a regulation of isoprenoid metabolic process; is a regulation of lipid biosynthetic process; is a regulation of alcohol biosynthetic process
Regulates: regulates phytol biosynthetic process
Child terms with annotated genes: positive regulation of phytol biosynthetic process (2)
Aspect: biological process
Evidence codes: IMP mutant phenotype

Genes annotated directly (2):
- PES1 (Esterase/lipase/thioesterase family protein): involved in, IMP PMID:22623494
- PES2 (Esterase/lipase/thioesterase family protein): involved in, IMP PMID:22623494

Further genes annotated to more specific terms (2):
LIL3:2, LIL3:1
